# positive regulation of MDA-5 signaling pathway

Organism: Sus scrofa
Source: Gene Ontology annotations
Aspect: biological process
Evidence codes: IEA electronic annotation

Any process that activates or increases the frequency, rate or extent of MDA-5 signaling pathway.

Genes annotated directly (2):
- DHX58 (DExH-box helicase 58): involved in, IEA
- DDX60 (DExD/H-box helicase 60): involved in, IEA

Identifier: GO:1900245
Synonyms: positive regulation of IFIH1 signaling pathway; positive regulation of MDA-5 signalling pathway; positive regulation of melanoma differentiation-associated gene 5 signaling pathway; up regulation of IFIH1 signaling pathway; up regulation of MDA-5 signaling pathway; up regulation of melanoma differentiation-associated gene 5 signaling pathway
Parent terms: is a positive regulation of immune effector process; is a regulation of MDA-5 signaling pathway; is a positive regulation of pattern recognition receptor signaling pathway; is a positive regulation of intracellular signal transduction
Regulates: positively regulates MDA-5 signaling pathway
